microRNA set: Kcnj4
Species: Mus musculus
Database: miEAA, miRTarBase mature

microRNAs (1):
- mmu-miR-362-5p
